Organism: Homo sapiens
Source: Enrichr library DisGeNET
Set type: genes associated with a disease
Resource: https://www.disgenet.org

Genes (69):
HDAC8 TALDO1 RNF135 HCCS L1CAM KIF7 INSR ALDH18A1 RAF1 HIVEP2 MRPS16 PEPD CTDP1 KLF13 COX7B BCAP31 RNF168 ZDHHC15 IGF1 PEX12 GHR POLE C2CD3 CHRNA7 PITX2
ETFB GCDH HPSE2 CHRNG ASPH FRA16E MANBA PDE6D ALDH6A1 FLNA ERMARD THOC6 B3GALT6 KCNK9 IGF1R DIS3L2 NDUFB11 SOX11 ADSL HSD17B4 ITCH PEX5 AUTS2 ETFA RSPRY1
ETFDH KIF4A SNIP1 LAS1L AHCY TBX15 DPYS ERF FGFR2 HECW2 HIBCH RPS17 ZMYND11 ZIC2 B4GALT7 CHRND CHRNA1 SSR4 RPL10

Set: Deformity of face
